GO term: regulation of glycogen biosynthetic process
Species: Aspergillus nidulans FGSC A4
Database: Gene Ontology annotations
Description: Any process that modulates the frequency, rate or extent of the chemical reactions and pathways resulting in the formation of glycogen.
Identifier: GO:0005979
Synonyms: regulation of glycogen anabolism; regulation of glycogen biosynthesis; regulation of glycogen formation; regulation of glycogen synthesis
Parent terms: is a regulation of glucan biosynthetic process; is a regulation of glycogen metabolic process
Regulates: regulates glycogen biosynthetic process
Child terms with annotated genes: negative regulation of glycogen biosynthetic process (1)
Aspect: biological process
Evidence codes: IBA biological aspect of ancestor; IEA electronic annotation

Genes annotated directly (3):
- bimG: involved in, IEA
- ANIA_10054 (ketohexokinase): involved in, IBA
- ANIA_02425 (protein phosphatase regulator GAC1): involved in, IBA

Further genes annotated to more specific terms (1):
- ANIA_04536 (serine/threonine-protein kinase)
